Transcription factor: atf-2 (Transcription factor atf-2)
Species: Caenorhabditis elegans
Database: TFLink, small-scale evidence

Targets (1):
- lin-48 (Transcription factor ovo-like homolog lin-48): inferred by curator [ORegAnno]; PMID 16310763, 26578589
